GOCC_EXTERNAL_ENCAPSULATING_STRUCTURE
Homo sapiens, MSigDB 2026.2.Hs, GO cellular component

external encapsulating structure

Exact source: GO:0030312

Members (575):
SFRP1, COL8A1, EPYC, MFAP2, GDF10, VWA5B1, ADAM19, MFAP5, COL4A5, TGFB2, PRSS2, PCOLCE, COL19A1, KNG1, CCDC80, ADAMTS7, F12, MMP19, TECTB, NYX, FCN1, ZPLD1, SMOC2, TNN, TNFAIP6,
EGFLAM, COL25A1, VCAN, SERPINH1, TINAGL1, TNC, P3H2, CRELD2, WNT2, CRELD1, MMP28, TFIP11, OIT3, HAPLN3, FRAS1, ABI3BP, PXDNL, COL10A1, LGALS4, MST1, LOXL1, CBLN1, CTSG, SDC2, SRGN,
PHOSPHO1, ADAMTS3, NID1, ADAMTSL3, LAD1, FLRT1, NDNF, BGN, RSPO4, VIT, PRG4, SRPX, LEFTY2, SPON1, ENAM, ACHE, LGALS9, BMP7, CPA3, DGCR6, COL1A2, SERPINE2, ENTPD1, SLIT2, CCN6,
C1QB, CCIN, VWC2, F13A1, ADAMTS9, CDH2, AEBP1, CLC, FCGBP, F3, OLFML2A, LAMB1, RTBDN, RSPO3, TGFBI, VWCE, WNT3, IGFBP7, EMILIN1, LAMA2, ADAMTS14, DST, PRG2, MMP1, SPON2,
BGLAP, SPP1, ADAMTS5, FBLN5, ITGA6, MMRN1, APLP1, EYS, ERBIN, RARRES2, CCN1, ANGPTL6, LAMA3, ANGPT4, IHH, TNXA, ELANE, VWA7, GPC1, ITIH1, COL6A1, PRTN3, MMP15, OPTC, C17orf58,
MEPE, MMP12, RELL2, FBLN2, SERPINE1, FGA, CTSS, OLFML2B, CCN3, CDH13, GH1, MMP16, USH2A, LOXL2, COL21A1, ITIH4, GPC3, NELL2, BCAM, CTSF, THBS4, WNT8A, SMOC1, ADAMTS17, IL7,
CRISP3, AMELY, NTN3, CTSH, ADIPOQ, NCAN, SFRP2, ADAMTS6, FGG, RSPO2, CSPG4, NCAM1, VWDE, S100A7, CRIM1, CYLC2, F7, COL4A4, IGFBP6, TPSAB1, CTSZ, LOXL4, SPN, PLOD1, HSPG2,
PDGFB, LAMC2, COL4A3, MGP, NTN1, COL11A2, ANG, THBS3, COL20A1, ANGPTL2, IGFBP5, EFEMP1, SRPX2, IGFBP1, COL9A2, HPX, ANXA2P2, LGI2, SERPINB1, ADAMTS12, COL1A1, COLQ, PAPLN, MMP26, DPT,
SNED1, VTN, HMCN1, COL23A1, PCSK6, COL5A3, TECTA, DSPP, VWF, COL14A1, GPLD1, LGALS1, WNT4, ZP2, GLDN, COL5A1, MMP24, LOX, ITIH2, CSTB, ELSPBP1, HMCN2, AGT, OTOL1, GAS6,
MUC6, IGSF10, LOXL3, SEMA7A, ICAM1, ASPN, MUC2, ANXA7, KAZALD1, COL6A6, MATN3, IMPG2, ANGPT1, HRNR, UCMA, PRELP, VWA5B2, PTX3, FNDC7, COL12A1, ANXA11, SERPINB12, PLOD3, SPOCK2, PRSS1,
TGFB1I1, MXRA5, SERPING1, LRG1, VWA1, VWA2, COL22A1, EDIL3, SERPINF1, P3H1, MMP10, MMP2, CD151, SBSPON, ADAMTS4, ANXA2, APOE, GPC2, MMRN2, ADAMTS8, COL9A3, PLG, LMAN1L, FGB, C1QA,
WNT2B, TIMP3, CTHRC1, FMOD, DMP1, MUC4, GFOD2, MFAP4, COL18A1, S100A9, NTN4, ITIH5, ELN, PLOD2, ADAMDEC1, S100A4, TNR, MFAP1, ACAN, CLEC3B, MMP17, LTBP4, MUC5B, EMILIN3, FLG,
CCN2, CHADL, ADAMTS15, AGRN, SERPINB8, WNT5B, PODN, ANGPTL3, LAMA5, CILP, GPC4, FLRT2, HPSE2, SHH, FGL2, ZP3, CTSB, LAMB2, ADAMTS20, ZP4, INHBE, MATN1, SPARCL1, NPNT, TIMP2,
LAMA1, CASK, PODNL1, FN1, ANXA4, POSTN, TGM2, PI3, ANXA1, MFGE8, TINAG, FNDC8, CBLN4, EMID1, TSPAN9, S100A8, FBLN7, THBS1, SVEP1, MMP9, SSC5D, LMAN1, AMELX, SEMA3B, LGI1,
LAMB3, NELL1, COL9A1, L1CAM, ADAMTS19, ADAMTS1, FBLN1, OVGP1, ADAMTS18, ZAN, ANXA6, CLEC14A, PKHD1L1, PZP, NTN5, ADAM11, MMP25, ADAMTSL2, ANXA5, ZP1, FBN1, CRISPLD2, A2M, HSD17B12, CDCP2,
SERPINB6, IGFALS, LTBP3, GPC6, HSP90AA1, PCOLCE2, GREM1, AHSG, EMILIN2, ADAMTS16, HAPLN2, NTNG1, ANGPT2, ADAMTS13, OTOGL, CCN4, SDC3, ADAMTSL5, IBSP, SERPINA5, BMPER, LUM, LGALS3BP, SERPINF2, COL16A1,
C1QC, ADAMTS10, WNT5A, MATN2, MMP13, COL13A1, IMPG1, MMP8, MUC17, FREM1, AMTN, LGALS3, CCN5, TPSB2, DLG1, SLIT1, FLRT3, EGFL7, SERAC1, WNT11, S100A6, S100A10, BCAN, SPAG6, COL4A6,
CTSD, CTSC, VWA3B, ECM1, HTRA1, LAMC1, NTNG2, THSD4, TGM4, ANXA8, IGFBP3, FBN3, LAMB4, IFNA2, COL26A1, OGN, GP6, COL6A3, F2, COL27A1, SPOCK3, SERPINC1, KCP, CTSL, EFNA5,
CHAD, OC90, COL3A1, MFAP3, OTOG, TGFB3, CLIC3, CALR, FREM3, PF4, ENTPD2, FBN2, COL17A1, ESM1, TFPI2, TSKU, COL4A1, EFEMP2, SULF1, COL15A1, IGFBP4, RBP3, COL5A2, LTBP2, SERPINA3,
COLEC12, ADAMTSL4, OMD, SPARC, MMP23B, MMP11, MATN4, TIMP4, COL2A1, SERPINB9, FCN2, LAMA4, SSPOP, COCH, VEGFA, GDF15, CILP2, SERPINA1, GLG1, WNT7A, IGFBP2, RELN, ANOS1, MMP3, CCBE1,
PRG3, FNDC1, MMP14, AMBP, HAPLN4, THBS2, HRG, EGFL6, ANGPTL4, IGFBPL1, LAMC3, LGI4, CYLC1, ANGPTL1, COL8A2, AMBN, COL7A1, SLIT3, F9, ECM2, LGI3, TNXB, SPOCK1, FGF1, ACTA2,
COL6A2, POMZP3, DCN, VWA3A, CPZ, VWA5A, TGFB1, NID2, COL6A5, KERA, FCN3, DMBT1, FIBCD1, CMA1, MMP7, MUC5AC, FREM2, ADAMTS2, GPC5, HAPLN1, FGL1, LTBP1, COMP, BSPH1, RSPO1,
ANGPTL7, CHI3L1, ANGPTL5, COL4A2, DAG1, CD248, MDK, WNT6, SLPI, MMP27, ALPL, MMP21, COL11A1, PXDN, COL24A1, COL28A1, CXCL12, TIMP1, MEGF9, TSPEAR, HPSE, TNFRSF11B, MMP20, FGFBP3, MEGF11
